Transcription factor: ZKSCAN8 (zinc finger with KRAB and SCAN domains 8)
Species: Homo sapiens
Database: ChEA3 tissue library, ovary
Content: genes co-expressed with the factor in samples of this tissue

Co-expressed genes (300):
ZNF322 ADNP TASOR2 ZC3H11A ASXL2 ZNF664 UBXN7 CGGBP1 ZNF33A NUP153 DDX17 SF3B1 RANBP9 NUDT3 PHIP FAM20B WDR26 ZNF518A ZMYM4 ZFP62 EPC2 FAM8A1 TRIM27 SLC25A36 RP11-496H1.1
TOMM20 CSNK2A1 SP3 ATRN ZNF146 MOB1B SPIN1 BICRAL ABI2 KDM3B ZMYND11 MTX3 ZNF24 DDX6 XPO1 VEZF1 REV1 KHDRBS1 TEAD1 CTNND1 GSK3B ZNF770 EFCAB14 DENND11 IREB2
CCNI PUM2 MEX3C NR2C2 POLR2M ZFYVE9 GTF2A1 PRP4K RBM12B FBXO28 GTF2I KLF3 STRN HNRNPU ANKRD18EP AFF4 LMAN1 CANX RIMOC1 BTAF1 LRPPRC RBAK PRPF8 CHD4 WDR82
UBE3A WDR48 CREB1 CHD8 ATF7IP ASXL1 SCYL2 NUP205 DESI2 USP1 PIK3CB FBXO34 KMT2C USP7 HMGN4 ADGRA3 TMPO CHML ZBTB44 HNRNPR CNOT1 CCNT2 CEP57 PURB GNAQ
BEND7 NCKAP1 ZC3H7A LMBR1 MSL2 RBM27 ZNF33B EIF4B CAPRIN1 UBXN4 PPM1A PPP4R3A RAB22A SOS1 PAFAH1B1 MKLN1 TIA1 ICE1 BTBD1 HEATR1 E2F3 AHNAK RAB11FIP2 NAA50 CERS6
KIDINS220 ACTR2 GABPA MTPN RP11-255H23.5 TRIP12 PCBP2 AC024937.6 SSR1 DCTN4 GOPC TTC3 HMG20A UBN2 PCMTD2 PIK3CA LRRC58 ARHGAP5 IQGAP1 MED13 ZBTB33 AIDA ZBTB1 TSPAN3 SPPL3
SCAF8 PRRC2A NEMP1 NUDT21 ADAR FEM1B SLC38A1 TMEM263 NFE2L2 C1orf198 PARP1 DDX42 CLOCK PRKCI ATP2B1 EIF2AK2 AGFG1 PIK3R4 FKTN HAPSTR1 MYH10 REST ATP2A2 NSD1 DHX40
COPA MLEC LATS1 PPP1CC SAP30L RLIM NUP133 RALGAPB MYSM1 PDS5A C21orf140 PREPL TNKS FBXW11 CCNT1 TRMT1L CUL1 USP51 ZFR PRKAR1A BAG6 ZNF644 RNF38 ZYG11B SPTLC2
KLHDC10 NUCKS1 ZNF292 SNRNP48 OR2C3 PNMA8A CUL5 POLR2B ZMYM2 CAPN7 ACBD3 RP11-458F8.1 ZNF512 KRIT1 NUFIP2 ARL5B G3BP1 OGT ZZZ3 UBE2J1 RIF1 HSPE1P11 PTK2 SPTAN1 TMEM260
ZNF354C RPRD1A BIRC6 ZNF594 ZSCAN26 EPM2AIP1 UBE2H AC009237.11 ZNF148 CNST PTPN4 TNKS2 BMPR2 RAD21 ZNF207 NEO1 HECTD1 EXOC4 SNX1 WASL USP54 TP53BP2 RBBP4 CMTM4 VKORC1L1
IRF2BP2 KIF13A SLAIN2 RBMS2 CBX5 ZBTB26 MSH2 SYNCRIP ASB7 TNPO3 FBXO11 ZBED6 SMIM13 PBRM1 QKI SLC30A6 CTD-3018O17.5 FBXO21 RBM39 ZNF107 DYRK2 EEF1G PAK2 ATP2C1 HNRNPUL1
RP1-290F12.3 CCDC50 FRS2 RPS18 PPP3R1 OTUD4 YAP1 ZNF260 ATXN1L ZNF704 RMP64 ARPP19 TMEM248 GPBP1L1 RP11-301M17.2 AL590762.10 WRNIP1 DUXAP8 INTS14 GNA13 EPC1 ANTXR1 WNK1 MPZL1 ANKRD28
